# chemokine (C-C motif) ligand 21 binding

Organism: Mus musculus
Source: Gene Ontology annotations
Aspect: molecular function
Evidence codes: IBA biological aspect of ancestor; IEA electronic annotation; ISO sequence orthology; ISS sequence or structural similarity

Binding to chemokine (C-C motif) ligand 21.

Genes annotated directly (1):
- Ccr7 (C-C motif chemokine receptor 7): enables, ISS; IBA; IEA; ISO

Identifier: GO:0035758
Synonyms: CCL21 binding
Parent terms: is a C-C chemokine binding
